Organism: Homo sapiens
Source: GeneSigDB
Tissue: Uterine
Study organism: Human
Platform: affy_U133A
Source paper: PMID 14766275, Fig.21

Genes (82):
ACTG2, ADAMTS5, ADCY2, ADH1B, AEBP1, AOC3, AQP1, ARMCX1, BIRC5, BUB1B, CASQ2, CAV1, CAVIN1, CCL14, CCNB1, CCNB2, CDO1, CKS2, CNN1, COX7A1, CRYAB, DCN, DES, DPP3, DPT,
EMCN, ESPL1, FHL1, FLNC, FXYD1, FXYD6, GAS1, GATA6, HLF, HSPB2, ITPR1, JAM3, KCNJ8, KDR, KLF2, KLF9, LHFPL6, MAOB, MAP7, MEF2C, MEIS2, MPL, MPPE1, MYH11, MYLK,
MYO6, NDN, NEK2, NGF, OGN, PDE2A, PLN, PMP22, PPP1R3C, PRELP, PTGER3, PTGIS, RECK, RGS2, RNASE4, RPRM, RRM2, SGCE, SMTN, SNAP25, SOCS2, TACC1, TAGLN, TCEAL1, TGFBR3,
THRA, TIMP2, TNXB, TPM1, TPM2, TRPC1, UBE2C

Signature: Uterine_Ferguson04_101genes
Fig. 2. Clustering of tumor groups A and B according to 101 genes most differentially expressed (>4.5-fold) between the two groups
